# Immune dysregulation

Organism: Homo sapiens
Source: Human Phenotype Ontology gene annotations

Altered immune function characterized by lymphoid proliferation, immune activation, and excessive autoreactivity often leading to autoimmune/inflammatory complications.

Genes with this phenotype in their diseases (12):
- ACP5 (acid phosphatase 5, tartrate resistant): Spondyloenchondrodysplasia with immune dysregulation (OMIM:607944)
- STX11 (syntaxin 11): Familial hemophagocytic lymphohistiocytosis (ORPHA:540, very frequent)
- TOP2B (DNA topoisomerase II beta): B-cell immunodeficiency, distal limb anomalies, and urogenital malformations (OMIM:609296, 1/1)
- STAT1 (signal transducer and activator of transcription 1): STAT1-related autoimmune enteropathy and endocrinopathy-susceptibility to chronic infections syndrome (ORPHA:391487, frequent); autoimmune enteropathy and endocrinopathy - susceptibility to chronic infections syndrome (OMIM:614162)
- STXBP2 (syntaxin binding protein 2): Familial hemophagocytic lymphohistiocytosis (ORPHA:540, very frequent)
- PRF1 (perforin 1): Familial hemophagocytic lymphohistiocytosis (ORPHA:540, very frequent)
- UNC13D (unc-13 homolog D): Familial hemophagocytic lymphohistiocytosis (ORPHA:540, very frequent)
- LAT (linker for activation of T cells): severe combined immunodeficiency due to LAT deficiency (OMIM:617514)
- PLCG2 (phospholipase C gamma 2): autoinflammation-PLCG2-associated antibody deficiency-immune dysregulation (OMIM:614878)
- PDCD1 (programmed cell death 1): autoimmune disease with susceptibility to mycobacterium tuberculosis (OMIM:621004, 1/1)
- FOXP3 (forkhead box P3): immune dysregulation-polyendocrinopathy-enteropathy-X-linked syndrome (OMIM:304790)
- LEPR (leptin receptor): obesity due to leptin receptor gene deficiency (OMIM:614963)

Identifier: HP:0002958
Synonyms: Unregulated immune response
Parent terms: is a Abnormality of immune system physiology
